# MAPK8 (mitogen-activated protein kinase 8)

Organism: Homo sapiens
Source: KEA3, mentha library
Content: binding partners from mentha

Interacting proteins (176):
MAP2K1, NFE2, MKNK2, BMPR2, SSU72, TCP1, CRTC3, TNFRSF1A, ARHGDIA, NFE2L2, RAC1, CASP10, SNCA, GORASP2, PNRC1, DUSP8, MAP3K4, CCDC88C, RBM15, HDAC1, WWOX, BCL2L11, SIRT1, RABL3, MAPK8IP3,
TAF1D, MAP2K2, COG2, ELK4, SNCG, GSTP1, NFATC4, CASP3, HNF4A, CCT2, PAX2, FASLG, MYC, AIMP1, DUSP1, TNFRSF10B, JUN, CCT4, ATE1, CSNK2A2, MAPK8IP1, GFPT1, SP1, BAD, REL,
PRKDC, FADD, DUSP4, NCOA3, CASP8, ITCH, RAF1, CTNNB1, RHOA, CDC42, TP53, FLNB, YWHAZ, BCL7A, MAP2K4, PXN, SUN2, ELP1, CBL, MAPK9, NFATC3, PSMD2, ATF7, SPAG9, SERPINB4,
BID, CCT6A, DUSP10, WDR62, MBP, MTOR, IRS1, SERPINB3, CDKN2C, MAPK14, CCT8, CTSC, GARS1, BCL2, PDPK1, ELK1, HIVEP1, STK11IP, ATF2, CAMP, DUSP16, JKAMP, GANAB, IRF3, TJP2,
NFATC2, MAPK8, JUND, FZR1, PRR3, AKT1, ZNF219, DCP1A, HRAS, TRAF2, CDKN2A, CEBPA, MSN, CRKL, SCAND1, MAP3K2, MAP2K7, HSF1, SH3BP5, CCT3, SF1, HSPA8, RPTOR, BCL2L1, NR4A1,
STAB2, EZR, MAP3K11, RAD18, VRK2, STAT3, HDAC9, VANGL2, APLP2, TKT, FAM193B, FAS, NUP98, BMF, PHLPP1, BCAR1, ID2, SPI1, PIK3R1, EGFR, ZNF605, APP, MAP3K1, RPS6KB1, SPIB,
KCNAB3, TFCP2, CRK, RB1, PIAS2, PKMYT1, EP300, HSD17B4, H2AC19, KRT8, CDKN1A, GUCY1A1, LAMP3, JUNB, CDKN1B, PRKD1, RPLP2, BLMH, SMAD3, H2AX, ETV1, MAP3K7, MAPKAP1, SCOC, MAPT,
H2AC20
